184B5
Homo sapiens, Harmonizome dataset Heiser et al., PNAS, 2011 Cell Line Gene Expression Profiles

The 184A1N4 and 184B5 cell lines are nontumorigenic cell lines derived from primary cultures of HMECs that were immortalized with benzo(a)pyrene. (BRENDA Tissue and Enzyme Source Ontology, BTO_0002180)

Set type: cell line
Association: gene-cell line associations by differential expression of gene across cell lines
Measurement: gene expression by microarray

High expression (2032):
CHST2, SERPINB7, SERPINB13, CALML3, NLRP3, RXRG, SPP1, NLRP10, MFAP5, PLD5, FOLR3, PRMT8, SPINK6, IGFL3, PDE6A, DLK2, CFAP251, SLC2A5, CAPN3, CLASP1, SERPINB2, TRIM35, ATRN, RASIP1, HOXB1,
PTF1A, KAT14, CES2, ESRRA, OR13A1, LCE1B, KPRP, CCDC51, PRDX5, LCE3D, SOX3, KRT14, RPL10L, SEMA3B, SLC6A15, ENTPD3, NRXN2, IFITM5, ZNF581, ZPLD1, QRFP, ELOB, RAMP3, KRT33B, DSC3,
BICD2, PLEKHA5, PTPN14, AMN, CDH16, PHACTR3, TSLP, PPP1R13L, NCOR1, MYOT, GPR6, SLC17A3, SIGLEC7, RFX2, CYB5R1, ZNF395, SYTL1, OR4L1, GANC, TAS2R40, LY6H, FLII, MS4A5, GUCA1C, EPC2,
NDFIP2, FOSL2, TM7SF3, QTMAN, ZCCHC3, FLRT3, IRF6, PTPN13, MTA2, NHLH1, RXFP3, SLC31A2, GPR62, MRGPRX2, AVPI1, FOXE3, NOTCH1, OR4A15, SLC3A2, PLCD1, ZBED2, SOX12, ARTN, SIRPB2, NKX2-5,
LRP11, POU3F1, PHLDA3, ANKRD2, TAFA2, CBLN4, ZNF133, RPL10A, CYP4F2, GADD45A, GSDME, SLC9A9, COL17A1, MYO1E, PRKY, STAR, HSPA4L, HES2, EDA2R, FZD9, USH1G, DUOX2, MBD1, NUDT18, OVCH2,
LTA4H, DLEU7, GM2A, HOXD12, GALNTL5, GRPEL2, NKX6-2, RARRES2, SESN2, LCN9, KRT34, ZNF598, RIN1, FSHB, XG, RNASE7, SLC30A1, FAM47B, MBL2, RAET1G, DCTN4, CERKL, NXNL1, SLFN5, GAL3ST4,
DSG3, OR5P2, SLC47A2, WASF1, LCE1E, DRG2, DACH2, OR51D1, ARX, PEMT, RGS12, ALPI, MXI1, DTD1, PLCH2, TLX2, XPC, PAWR, CPA1, TKT, DPPA5, PPP2R2B, IL1A, ITM2A, NEFL,
WFDC12, LAMA1, PAPPA2, EMX1, TREM2, OR5D16, LCE3E, IRX1, SPATA18, KRTAP12-1, PAX8, RPL3L, VSIG1, SLC26A2, RCSD1, DSG1, RNF41, SLC7A5, TTC19, AZI2, CSTA, SLC35F2, PPP1R14C, KCNG2, MED9,
KRT84, MAOA, NCF4, MRPS6, PKP1, OR2C3, FAT2, DNAI3, MTHFD2L, KRT17, PSTPIP2, FOXO1, ZNF219, DDB1, DNAJC18, SCGB3A1, LY6K, ALKBH8, GRM6, KRT76, ALKBH5, COL10A1, ADRB2, GPR31, BIRC8,
THSD1, TMPRSS11D, CD55, ZNF624, REEP4, OLIG2, KRTAP19-2, YAP1, PIK3R1, GTF3C3, PAQR7, VENTX, DUOX1, LRRFIP2, CHIA, PLB1, BFAR, FANCE, FOXD2, SOX17, DCTN2, RAB38, PSKH2, NT5M, KLHL6,
GBP6, P2RY14, GPR20, TRIB3, NUAK2, CACNG8, JCHAIN, SLC2A9, DUSP11, ADAMTSL4, KIAA0040, OR52B6, NODAL, ZMAT3, RBCK1, HNRNPA1, KCNE1, GAD2, AKAP10, TCEAL4, PRR18, NFIL3, KRT1, CHIT1, DSP,
KRTAP21-2, MT3, FGF22, SMARCAL1, SH3PXD2A, PPP1R15A, CCL8, ZNF496, USP22, IRAK1BP1, CD27, MCC, PTGS2, OR10P1, PDPN, WDR18, METTL8, SCT, PRPSAP2, OSR1, PHOX2A, KRT5, COPS9, NLE1, OVOL2,
OR10A3, IL1B, OR8U3, SPTLC3, PABPC3, AOX1, MRPL23, DKK3, TEX101, ADM, SDK2, RD3, LIMK2, SLC7A9, KCTD12, PLSCR3, MDS2, MAFB, NPVF, RBMXL2, IRX2, GKN1, COPS3, KLB, MATN4,
KCTD8, HS3ST4, PINK1, SOX7, MIB2, CCDC8, OTP, PRAP1, OR51S1, BNC1, ATP5F1D, LIAS, NRG1, ACP4, RHOD, SLC22A15, SRGAP3, SOX1, PTP4A1, DUSP14, APTX, PCDH12, IGFBP2, KRT79, RGS2,
COL4A6, ERMAP, TSC22D3, PRDX6, KLK3, NDRG1, EHBP1, ACTN3, RNF217, OR10V1, PSG1, SPRR4, RABGGTA, TP63, ALS2CL, HSD17B2, SCRT2, SPRR2E, SH3TC1, PI4K2A, RASSF6, PTPRD, UPP1, MTG1, FEV,
CDKN1A, MYOD1, CCND2, CLEC4M, KDR, WDR74, OR2B11, CCDC140, TKTL2, S100A2, FOXB1, SPRR1B, SPRR1A, SPINK7, PNLIPRP3, ATP12A, KRT6C, KRTDAP, VGLL3, ANKRD7, BEX2, CEL, SBSN, SNCA, B3GALNT2,
NUDT22, EEA1, POU2F2, OR4C3, KRT6A, F10, CAB39, LRRTM2, TG, CYP1A2, NLRP1, GRK7, SLC38A2, SLC20A2, THBD, PTCRA, SLAMF9, CD177, HSPA12B, CYP3A7, CDH13, KRT6B, CARD10, TYSND1, GALR1,
AGTRAP, FEM1B, DENND4A, KCNC1, EEF2, SCN2A, GUCA2B, OR1N2, ETS2, GAST, ARHGAP9, DDB2, APCS, ITGB4, TNFRSF10B, HSPG2, FGF19, RAET1E, HS3ST2, RPL13A, SLC7A10, LYZL4, SLC6A11, MICALL1, CCDC80,
PRR3, LRRC3B, OTOS, SACK1G, EIF3F, KRTAP10-12, DHH, S100A3, CD86, GRIA3, PRAM1, EPGN, WFDC5, PRKAG2, PYROXD1, NSMCE1, ATPAF2, TNIP1, MDM2, BLOC1S2, TMEM154, S100B, CROCC, CLDN17, MCF2,
TGFBI, TTC16, TIMP3, SAC3D1, OPCML, EPRS1, DPH5, TRBC1, SLC27A6, SPRR2B, TEK, ARG2, OTOP2, ARHGEF4, CMKLR2, TJAP1, NPM3, SLC1A5, GLIPR1L2, COPS2, BAD, PROCR, RPL34, POLR1D, ZNF770,
HAPLN4, MARK1, SCD5, BMAL1, LGTN, ZNF343, KCNJ9, TGM4, PPP1R2C, ULK2, WNT6, ZNF784, FAM43B, GJA1, MYBPC3, NFE2L2, DENND2C, ADAM33, NKPD1, USHBP1, KRT24, FKBP5, DSE, LDHAL6A, GALR3,
GPR25, SLC22A14, TGM6, THG1L, WFDC8, COL7A1, GPR87, ZNF575, JAML, LETMD1, KCNK4, MUS81, EIF1B, SLC16A12, CEP57, EIF1, PRKX, KRTAP10-9, TIPARP, GRN, OR5A1, MAP7D1, TMPRSS11A, PPTC7, FOXC2,
DYDC2, CHRNB4, PEX10, FDXR, RPL22L1, RIMBP2, SERPINB5, DAB2IP, TMEM40, ERAS, PPP3R2, CD248, WFDC10A, LAMB3, DRD4, KLHL3, STK11, MAPK6, TNNI2, IFT74, CD93, BAP1, DUOXA1, TRPC7, KRTAP12-4,
APOC2, FCMR, MAT2B, CEBPD, HAND2, CNR2, UBE2D2, TOM1L2, DDIT4, BARHL1, TMEM101, MOS, B3GNT6, TUT4, DGKA, PRSS12, USP31, KCNF1, ALOXE3, CRB2, FYN, JOSD2, BIRC7, ETHE1, TMEM126B,
PLAAT2, FAM135A, SYT8, NEDD4, MYH6, MAP2K5, LRRC10, PNRC1, SLC12A4, TSPAN10, MRGPRE, ACTA1, CCDC116, CDH22, RPS6KA1, SLC7A11, PER1, ACVRL1, PSTPIP1, DLX2, MYO15A, CYTL1, BBS7, CLEC4D, OR51G2,
TTC9B, EFNB1, FLRT2, PPP1R3A, RARG, TATDN3, EBAG9, HADHB, OR5E1P, CSMD3, FEZF2, SIRPA, OTOP1, KIF13A, CLTRN, TCP11L1, GAL3ST3, GRK1, HRH3, PRLHR, LIMA1, SLC5A10, DQX1, ABTB1, RPS14,
SLAMF8, KRT10, GATA1, EIF4B, KRT3, PARD6G, LRRC25, IL20RB, IMPDH2, FIGLA, EEF1A1, CDH8, SPINK5, SCN4B, SPRR2F, CCK, ARHGAP25, SNX5, GHRHR, AFF1, SHC1, IL31, KCNG1, MBD3, MRGPRX1,
ZNF337, TNFRSF25, CAVIN2, NCF2, IGLL1, SFN, MARS1, SAMSN1, NPPA, KRTAP10-1, TSHZ3, CSF1R, SEC14L2, KLF14, PTGDS, DPYSL4, SAT2, BTG2, PYGB, EIF6, JSRP1, FZD6, KRT12, BBC3, AIG1,
BARHL2, MLANA, FAM89A, UQCRC1, PCDH9, ZNF205, DDX43, PLEKHG5, PITX3, CCDC42, SDK1, AMOTL1, ARSI, TMEM43, SPP2, CSF3, MOGAT3, ONECUT1, MRPS15, CRCT1, TLL1, MPO, GCLC, FABP4, BCL11A,
TFDP3, SHMT2, IFNW1, MT1DP, TRIM67, COL2A1, TRPM3, STON2, RIOK3, FTCD, PTK2B, INTS5, MAF, OGFRL1, OTOA, WDR41, TRIM29, NIBAN3, MAFF, IGHD, IL12RB1, NPM1, IFNA14, USH1C, TRIM22,
CDKN2B, FRMD7, TAMALIN, ZSWIM7, MT1E, AQP9, SLC7A1, PIGV, MT1G, FGR, PROP1, CHST13, FSTL3, TMOD3, FGF4, INSM1, MYO3B, EGFR, H1-8, EPHA8, KCNK13, MYC, GP5, OR6Q1, SULT1E1,
PEX11G, CLEC14A, GRIK5, SLAMF7, JPH4, ALDH3A2, PDLIM1, GSG1L, SLC6A13, RPL14, LCE5A, CAPN12, SRPX2, SCN2B, EPS8L2, CLTB, CLCA4, KRT72, DUSP7, CYP1A1, OMG, DCT, CLIP4, FAM24B, EDAR,
CYP27B1, BDNF, TBC1D14, KLHL30, NUDT11, ENPP7, CDK5R2, ANXA4, ZSCAN4, EGFLAM, DOP1A, PLA2G5, ATP4A, DELE1, NLRC3, CNGB3, COBLL1, OR2T12, NHLH2, PRG2, LPIN1, ARL4D, TNS4, ARMC5, CCL27,
CCDC88B, SPIB, FGD2, NDE1, PTPRZ1, CTDSPL, SLC7A7, H2AC1, PGLYRP3, RAX, PLEKHA1, NHS, LDHAL6B, BEST2, FOXD3, GJB7, GAPDHS, OR4A16, KRT16, CCNG1, ALOX15B, RPS11, STARD5, FABP1, SDC4,
IFNGR1, MMP28, RPL3, RAPGEF3, LCAT, KEL, MPST, TRPC5, FADS6, MRPS27, NEUROG1, PHF20, CDH4, GPR55, SNTG1, GLUD1, HLA-DOB, CYP2W1, LTK, SNAI3, DPPA4, C1QTNF4, MTSS1, HMHB1, H1-7,
UCN2, DDIT3, ANKFN1, CHRNG, GSX2, KRT71, STN1, ALKBH3, NRDC, NEU2, SLC26A8, TREM1, COX8A, HARS2, IMPG1, CXCL3, SIGLEC1, NXN, PSG2, OR13D1, CHAC1, SPRR3, ALDH7A1, MARS2, RUNDC3A,
AHCY, LAMB1, MCHR2, GNA15, IHO1, SLC2A1, CABP2, HIF3A, PROK1, DDX59, DEPDC7, RNASE8, AZU1, PNPLA5, IHH, SESN3, TENT5B, DACT3, ATF3, CEBPG, SPRR2A, EIF3A, NKX2-4, PTGS1, TTLL10,
RPL12, PRDM1, CLDN16, PRNP, CDX1, HTR3A, OR5D18, KCNE5, RPE65, VSNL1, CRIM1, P3H2, MN1, LLGL1, S100A7, TSGA13, TPT1, JAG2, CACNG3, CLCA2, KCNH4, ADRA1B, HRAS, FOXN2, GJB4,
AMH, BTG1, TGM1, LTA, RASGRP2, LYPLAL1, ERCC6, NKX2-8, IRS2, TJP1, ESPNL, PENK, CXCL14, CSNK1A1L, TP53I3, PERP, BIRC2, SIX6, MAP2K2, NEFM, ARHGEF15, CA7, ASGR1, ZNF286A, NME7,
PFKFB2, HRNR, PPP1R14B, SOX15, DUX4, FAS, TMPRSS11F, CEND1, A2ML1, NPAS1, CXCL2, ZNF524, CREG1, CSRP3, NRTN, MAFA, OR8D4, COX6B2, SPOCK3, DRD2, SARS1, COL4A5, HTR4, DHRS7B, ASB18,
GDF7, NT5C, CDK5R1, MMS19, ITGA6, GALNT13, SACK1F, HOXD3, MRTFA, MAPKBP1, OR6T1, ITPKC, PPP4R3B, GJA3, RNF144B, REG1A, CHST3, MT1B, RPH3A, HSPA9, SCAP, POLR3D, H1-9P, IMPACT, OR56A4,
DMRTB1, SFRP1, OR10G7, TKFC, FBXO25, IL18, SEMG2, DEF6, RETSAT, GALNT2, PPP2R2A, RPL13, ITIH5, KLF5, C1QL1, TSSK6, GPAM, WFDC1, DUSP1, HR, SLC25A41, FER, MNT, ADAMTS7, CPA2,
RSPO1, MPL, IL17D, MFN2, PLCZ1, KRT42P, KRT36, RPL37A, ACSM2B, TMPRSS9, TNFAIP1, HBQ1, POLL, SYNE1, TCEAL2, ADRB3, ZBTB43, TMEM117, LYPD5, MRGPRF, EPB42, LAG3, RWDD2B, OR10G4, TNFSF11,
MMD2, PKD1L3, AMHR2, BSND, SIX3, PABPC1, IL1RN, ELN, S100A10, CLDND1, SAA1, COL23A1, CORO6, SERINC2, ZNRF4, ARFRP1, PIGL, SHANK1, TLCD3B, TRIM50, NFE2L1, BLCAP, CCL14, RBM10, RNF44,
KLK14, HMX3, MEX3C, ASB1, PYDC1, EGFL6, LAMC2, TES, KLC3, SMYD1, GDF2, BAIAP2, ANKRD33, KRT74, NNAT, TUT1, GDNF, CST3, CALHM5, SYT4, CIBAR2, KCNS2, ZFY, ITGAX, HNF4A,
PGLS, ERICH1, ADAMTS8, GNAI1, SST, CSNK1G1, ECEL1, AQP6, HOXD11, ST18, NKX2-3, EPX, BAAT, APOL5, ZPBP2, P2RY12, CARS1, MAGEC3, LRRC4B, GABARAPL1, PIR, CHL1, KRT35, GNG2, BAG1,
KRTAP3-3, ERF, CRYBG2, RNF126, LRRTM4, ZNF202, TSPAN4, ANGPT1, MKKS, SULT1B1, ACY1, CYP2S1, LSAMP, CD7, LY86, LONP1, MAEA, SNAI2, PORCN, GRM8, ANXA2P1, MT1H, PITPNM3, HTRA1, GJB5,
SLC13A2, FEZ1, RPL11, ACBD6, ANKRD11, EGR4, TBC1D22A, SLC6A18, PRDM13, NOB1, RACK1, GLUD2, RAB32, HOXD9, MYH3, PAX2, PTHLH, PABPC4, ASTL, OR2L13, STIM2, SPATA3, TRIM72, UPK1B, BTG3,
GRM1, GPC1, PRX, AMOTL2, TSPAN7, GJB3, ZDHHC19, S100A14, CAMK1G, HPS4, LRTM1, DYRK3, TMEM11, TULP2, OPRM1, TBC1D21, TRAF3IP2, PCK1, ZNF556, FLCN, EIF3E, HSPBAP1, TEKTL1, HSPB6, ADGRD2,
RPL4, XDH, PHPT1, GABRR1, SESN1, MIOX, DLEU1, ARHGEF3, ARV1, NUDT2, MAP6, CHGB, ZBTB16, SERPINB3, LIPG, TTC29, IRAG1, S100A12, C8G, GLT1D1, MFAP4, LIPE, HACD2, PLCXD2, NOVA2,
ZNF503, SLC22A9, BMP2, TXNL4B, VWC2, SCNN1G, FLYWCH1, HGFAC, ZAP70, OR4D2, FGF3, NPPC, CASP14, AMMECR1L, TXNDC17, MINK1, OR10R2, OR10Z1, NMS, KRTAP19-5, DEFB119, TUSC1, NKX2-1, REM1, LAMA3,
WDFY2, ALDH3A1, CRLS1, ZNF771, CDR2L, SELPLG, TBX18, ARL14, EPN2, EGR2, CRYAA, VPREB1, FAP, VCAN, PCDH8, GJA5, THBS1, BCAN, GAL3ST1, RAPGEFL1, ACR, SLC9A3, PNPLA4, RPL28, BIRC3,
UPK3A, DNAH9, GAPDH, OR4P4, ZC3H12D, PGLYRP4, MLC1, POLH, CEBPE, PLVAP, CNBP, GFI1B, CABP4, OR5C1, DUSP29, RAMP1, CDSN, TYR, LSP1, SLC44A5, SLK, NUDT6, SULF1, GUCY2D, COXFA4L2,
ELP3, IGFL4, CHRND, APC2, GSTO2, CBLB, CACNA1G, ST8SIA2, SALL3, CDS1, KLK7, TAAR6, CRNN, WDR54, CRYAB, MYH8, HSPD1, CARS2, UNC45B, DST, SCN3B, PRELID3B, RPS27A, DHDH, UBLCP1,
VAX1, EPHA3, MPZL1, ANKRD29, YPEL4, SPSB1, THOC3, CHAD, TNFSF14, PCBP4, MC2R, KCNAB1, GAS6, ROCK2, POLR1B, ATF4, COMMD8, OR10H3, CD3E, GTF2H3, GDAP1L1, PI4K2B, TMEM126A, AVP, ASTN1,
MRPL30, SMR3B, FOXI2, TDRD3, NUDT10, AIRE, LARS1, TBC1D2, FUZ, GRB14, CHURC1, RCL1, RNF214, NLRP5, KIF17, TNNC2, OR10G8, NRSN1, FAM9B, NPC1, ATP4B, IMMP2L, OR52B2, MAPK7, BTLA,
ASNS, WDR86, ORAI3, TRIM63, CR1, JUN, XTBD1, IFI16, NPY2R, LCE1A, FGF8, TSGA10IP, FGF18, RBM3, CTF1, TMEM33, TMEM132E, ZNF593, HTN3, SLA2, FZD10, F3, OR4X1, SLC5A5, KCNK12,
CLEC1A, CA2, RND3, ADM2, GRINA, NLGN4X, ALPP, ADAM30, TOP3A, RDH8, DAB1, XRCC5, HTR3B, LRATD1, UNCX, ZC3H8, MAB21L1, TGM7, SPAG7, MT1A, ZNRD2, VRK2, MT2A, ETF1, OR7C1,
ACVR2A, SLC49A4, LCE3B, NUP58, OR5P3, CTLA4, IGLV4-69, IRX4, HDAC3, EMILIN1, ZNF354A, SP5, FBXO22, C1QTNF5, PRELID3A, SCEL, RRAD, ARL6IP4, GPR161, COL9A3, PREP, ADAMTS18, FOXF1, TAS1R2, FBN2,
FGF21, TCEAL9, SLC25A6, DACT2, RTKN, TFE3, KATNB1, PPL, ITCH, PHOX2B, REG3G, PDX1, EPHX2, NOX3, CCL25, FEM1A, TEX13B, GMFG, RTBDN, GPR88, ACOT7, JAGN1, FOSB, ABCC2, SRD5A2,
RPL29, NMUR1, DBX1, TFAP4, SERPINB4, CALB1, TCF4, LRPAP1, EVI5L, IL10RA, MYCNOS, PID1, BST1, FTH1, ZBTB4, CSNK2A2, CYFIP2, FOXB2, CMTM2, FBXW10B, CSDC2, PFKM, DAO, TMCC2, SYNPR,
KCNN3, PRM1, DYDC1, OR52I2, DES, FAM9C, BATF2, SIGLEC12, LILRA2, ZAR1, FLG, ZNF583, UCKL1, BLOC1S3, MYO7A, IL24, LCA5, MRAP, H1-4, MT1M, DUS4L, ECM2, CSNK1A1, FTSJ1, RPS19,
IL3, SSTR3, SLC7A4, IGHA2, KCTD11, OR7A5, FKBP1B, CDH10, TIAL1, PEX16, KLHDC8A, SLC46A1, ARHGAP23, SLC6A19, TEDDM1, NPAS2, GSX1, HCK, ATP10D, ACAN, FAM27E3, GPR139, MYBPC2, OSBP2, CBLC,
DRC5, RNF19B, HAPLN2, CHGA, SPECC1, LTBP2, PRSS36, TMEM89, CYLC2, BRI3, LHFPL4, ARRDC4, DLGAP2, BRMS1, FBLIM1, TRAF3IP3, EBI3, ZNF655, GPBAR1, FSCN2, PLAGL1, MDFI, ANXA3, ABO, FRMPD4,
KCNJ16, PIK3R5, RAET1L, SLC12A3, NANOS1, SLC22A6, SERPINE1, RPL27A, MGAM, IFNA2, HOXA1, MBD2, EML2, SPRR2D, CFAP74, TRBV5-6, CAV3, GALNT5, HBZ, KISS1R, SSTR4, HOXA2, CDA, ISCU, STK24,
SLC66A2, VANGL2, RPL19, RBMS3, CETP, CAPN6, PLPP7, FOXO3, MYH4, SNRPA, TGFBRAP1, SYT14, ALDH3B1, PRSS33, SORCS3, LHX6, IGHG3, DNMT3L, UTF1, SRC, COQ8B, FCGR3A, ZFYVE9, EPYC, OR9I1,
MLNR, IGSF9, SINHCAF, LBX1, CDC37L1, DSC1, SPATA4, CD33, IGFALS, TRIM16L, PROS1, CLN5, LCE1C, AANAT, CCDC122, MRRF, PXN, DMKN, CPN2, EGLN1, MPZ, INS, PLCB3, TAAR8, MRGPRD,
GIT1, FBXW7, RPLP0, RBM20, G6PC1, CRYBA2, TNNT3, CHRNA1, CNTN2, ABLIM3, APBB1IP, CCNB1IP1, PACSIN3, KRT81, ADORA2B, RPS2, IKZF5, GPSM2, BTBD10, IFRD2, AASS, CRHR1, PAK6, ZSCAN12, ABCC9,
OR5K3, ATG10, KLF4, SLC7A3, INTS12, OR2A25, TNFRSF8, CGGBP1, STAB2, CREBZF, ELMOD1, SMNDC1, RP9, CHAT, GCM2, ALOX5AP, RP1L1, RASSF5, CPXM1, OR12D2, DUSP10, OR10S1, MRPL33, TOMM20, MIER1,
ASB2, NKX6-3, NOTCH4, CPZ, NR3C1, B4GALT2, TCF23, UMOD, FIZ1, HARS1, SYT6, NKX3-2, ASCC3, TSPO, CALD1, DUS3L, MYOM2, ERCC1, TCF24, HOXA3, DDX49, BAX, WNT16, OTUB1, CYP11B2,
C1QL3, WNT9B, RBPJL, BCL2L13, NAPSA, CDKL1, TNFRSF12A, SLC16A8, HCN4, CDH3, C1QTNF12, ITGA8, XKR4, TRHR, SAMD14, NUCKS1, PRR7, TMEM138, SCUBE1, CYP3A4, PSMF1, ZNF185, BEX3, UFM1, NAGS,
OR4S2, WDR45, NCAN, DYNLT2, ANXA2, MAP3K10, ALX4, TIPRL, SCRIB, FOXD1, DNAJC15, MYT1L, PCSK4, RASL10A, RBMS2, FBXO42, COMP, GSS, ASPHD2, SCHIP1, GTF2H1, SH2D6, GSG1, GPR151, LAD1,
NEDD4L, NDST1, NEK1, SLC36A2, RPS9, STK25, ZNF501, LYST, YOD1, RAB4A, ITGA3, NAALADL1, HCRT, TRAPPC5, DGAT2L6, ATP5ME, RIN2, COMTD1, ETV2, RPRML, WDR13, MTIF2, ELK3, TNFRSF4, RIC8A,
APCDD1L, ABHD14A, OR6N2, METAP2, FXYD4, ZSCAN10, LYSMD4, CDC42EP1, PRAMEF7, SCRT1, CRX, KLK13, FZD2, HES3, GOPC, FRMD4B, SOX6, RPS25, RGMA, LCE1F, IL22, SFTPB, TM4SF5, CD109, CALCOCO1,
EIF2A, LYAR, KRTAP3-2, KLF13, LCE1D, WARS2, ARHGAP5, RPL15, IL17F, PPP2R2D, STK32A, CHRNB2, AGRP, ZSWIM2, CENPH, TRMT6, HES5, RASL11B, DIXDC1, KYAT3, MTNR1B, PRKAG3, EXT2, MR1, TINAGL1,
GJA9, APBB2, SCN4A, OR56A1, BASP1, GDF3, CCKAR, OR51A7, RHO, PRPH, ALX3, INTS6, CD200R1, SLC39A14, LILRA1, NAV2, WNT3A, SHH, SORCS1, WBP1, PLD2, CACNA1A, DUOXA2, CUEDC2, CSH1,
RLBP1, KRTAP19-1, TAS2R38, AVEN, PNPLA6, HIC1, MT1X, ELAVL2, GFRA4, FGL1, PNLIPRP2, SERPINA4, ZBTB17, TEX28P1, RIOX2, IARS1, TEX13A, PEF1, OPN4, OR5M9, RAI1, CHMP4C, CREB3L3, OXT, FBXL4,
IGLV3-10, HDDC2, RIN3, TPSAB1, KRT31, INTS11, SLC22A5, ZAN, HAP1, CNOT6L, ADIPOR1, CAV2, RPLP1, C8B, GARIN3, COL8A2, HIPK4, CHCHD5, SULF2, ASB16, LRRC41, MINDY2, KRT82, KLK15, SF3B1,
RPS28, TTBK2, ZZZ3, MRGPRX4, ZNF410, RPS12, ANKRA2, CYGB, IL1RAP, RPS13, ELOVL4, LRRC18, JAG1, EFEMP1, SLC35D1, DIS3L, FXYD3, BSN, PLS3, CAV1, SPART, CEACAM3, TGFBR2, CD6, ONECUT3,
NTNG2, ANKS3, CEBPB, PRDM5, KLHL20, PTDSS2, TIMM44, ERLIN1, PSAT1, THEM4, LYPD4, RPSA, TUFM, FXYD1, GSTP1, ZNF674, CFP, ZNF446, PICALM, CAPN10, DRD5, PYGL, NMUR2, AADACL4, PRDM8,
TMSB4Y, KLK4, ELOVL1, TBC1D19, NR5A1, CDK6, MRGPRX3, NKD2, CRHR2, TACSTD2, HINT2, HSD17B12, HOXA5, BCL11B, ZNF706, PLRG1, SLPI, FOXD4L1, ZBP1, STING1, MET, NR1D2, SAP30L, PRPF19, TGIF1,
TRAM1, TSPY1, HTRA3, GBX1, RPL36A, WNT1, DEDD

Low expression (1017):
CUL3, MIER3, TRAK2, GMPPA, SYNJ1, TGOLN2, HYCC2, GPBP1, HSPA1A, PKN1, PIP4K2A, SNX8, KIN, MORC2, AHSA1, ZNF44, RLF, NET1, LRRC8E, TTLL4, SCRN1, RAB8A, CCNE2, MASTL, WDR37,
IDI1, FBH1, ATG16L1, NAGK, DNPEP, NIF3L1, SANBR, SETX, IAPP, SEC61A2, ZNF700, SNRPD3, ORAI2, TFRC, PPWD1, CRY1, MCM10, HSPA14, DNAJA1, KRTAP20-1, SRPRA, COPB2, MYO1H, GNA12, SORT1,
FAM111B, PRPF18, PPP2R1B, ZNF551, RHPN2, CUL2, CCDC134, ZNF600, TMEM50B, TAPBP, ZNF160, ZNF440, ALAS1, ZNF684, ABCA2, CHKA, ZNF200, CREB1, SLC26A7, MTF2, TNP2, BARD1, TIAM1, ARHGAP17, MYADM,
SAMHD1, SAE1, TNFRSF17, AAMP, DDAH1, IRF1, CASP7, ARHGAP12, POU2F1, E2F2, PTH, GSR, ZNF443, POLE2, DHX29, EPC1, CREM, MAD2L1BP, PAK4, TAS2R9, CPT1A, ZC3HAV1, ZNF441, MKI67, ZNF239,
CLCC1, OR8J1, CALM1, PAQR4, NLRP9, NUDT5, STK40, NANS, LMNB1, USP37, DCLRE1C, USP6NL, PRDX1, USP18, ZNF142, VAMP1, CCL13, MYD88, ATIC, FZD5, TAS2R14, PTPRJ, ABI2, ZNF780A, CDKN2C,
MAGEB4, ZMIZ1, CCDC117, VPS18, MCM4, ZNF780B, ZMYND11, PPIL2, ALS2, CRY2, SLC25A35, ZNF226, ACBD5, KCNJ1, POR, PIAS3, NCBP2L, TULP3, KCTD20, CAT, DHTKD1, UNG, USP7, MAP3K1, SEPHS1,
CDC42EP4, DNMT3B, GGA2, BCL9, CDAN1, CDC123, PMCH, RPE, ALG6, KBTBD4, TRAF5, SLC25A10, OR8A1, ZNF302, RNASE6, E2F8, STAM, CCR4, SP7, ZNF107, RFC5, TOB2, GOLM2, ZNF341, DAZAP2,
SPC25, LRP8, ZNF558, RPP38, MCM3, POLE, ZNF433, CLEC4A, FABP2, AKT1, SNX4, TRAF2, NPAT, BBS5, NDUFS1, GDI2, SUV39H2, ZNF367, PTP4A2, HIP1, POLR2K, RHBDD2, GK5, FNBP1, USP41P,
CIB1, ECT2, DAGLA, KIF13B, MCM6, SYNJ2, SEMA4C, NPLOC4, CCNY, SLC29A1, TLCD4, BAMBI, FNTB, BPGM, EIF4ENIF1, STRBP, BCOR, BUD23, MOCS2, EIF4EBP2, CPB2, RAPH1, LRIG1, GPI, AHI1,
RALGPS1, CENPK, OR5T3, PSME1, ACTL6A, NAT8, PSMC2, TMEM63A, LMAN2L, SULT1A2, ZNF606, ECE1, PHTF1, ABHD2, ZNF680, TIA1, ASF1B, KRT8, CMTM4, ERH, PRDM10, TAS2R7, BMPR2, PIH1D2, RNF213,
TBC1D2B, EMP2, RBM45, PFKFB3, NHERF2, EFNA4, PSMA3, ZNF569, PDCL, CDK2AP1, FANCM, ZNF646, WFDC11, DTX3, HLTF, SLC5A6, FAABTP, GPR45, RETREG2, ATP23, PRKAR2B, EEIG2, PCDHB1, CD63, MSH2,
ABR, ZNF485, TUBD1, RHOBTB3, KDELR3, PI4KA, DGKD, EXOC6, PIK3R4, VPS33A, SLC66A3, TOPBP1, GPAT4, ANKMY2, FAM107B, FHOD1, PLPP2, MRPL44, KIF2A, GKN2, PANK4, DAD1, ACP2, ELAVL1, GPD1L,
TOR3A, PTPA, MTMR12, SLC6A6, CNOT4, LRP6, SLC17A5, DIP2C, ANXA6, KDELR2, ARRB1, SAP130, UVRAG, SP4, SH3GLB2, RAD54B, SLC25A13, PLOD1, SEC24C, CYB5A, ZNF92, ANKRD54, TTF1, ZNF570, NUCB2,
DBNL, CSPP1, ZNF761, MTCH1, ZNF20, ALMS1, NEK4, HPS3, LYG2, FARP1, NUP107, NAGA, B3GALNT1, HELLS, DDX23, ODF2, ESPL1, ZMYND12, LDLRAP1, GRB2, PHF13, ZNF607, HSP90AA1, BLVRA, H2AZ2,
COQ10A, SMARCC2, TRIM23, RBM14, ABCB6, DYNC2I2, PSEN2, PITRM1, ANKRD10, RBX1, ZNF468, NUP210, ING2, ZNF221, YME1L1, MLPH, IQCK, MAN2A2, HCFC1, LCP1, ZNF248, GLCE, ZNF442, BRPF3, IQCE,
TBCD, HOXC9, CLIC2, RWDD2A, OR4C15, ZNF83, TRDMT1, EPB41, IGHV7-81, SURF4, ASB8, CPNE2, SGO2, FZD4, PCYOX1, CABLES1, ANKRD26, PRDM15, ISCA2, TMPRSS12, TEP1, GLIS2, PRORP, ANKRD16, APC,
CLSPN, ATP6V0A2, TIMM8B, PPP1R13B, ALDH5A1, RAD51, MSH6, ITGB5, TAF11, FIGNL1, COX6B1, TBC1D13, IVD, CANT1, NUP85, HDAC1, NSDHL, ATAD2, TMEM106A, MARCHF2, MECP2, CD47, WDR62, WDHD1, MCUB,
ERCC6L, C1GALT1C1, SDF2, CHAF1B, ERCC3, FCGR1A, NUBP1, SUMO1, PEPD, LIMD1, AIFM1, PCDHB7, UBE2D4, ZC3H10, CTNS, RIGI, DPP7, SLC25A23, HOXA11, ZNF28, EEIG1, PXT1, CCDC121, RNF24, CASD1,
PDS5B, WIPI2, TUBGCP5, TMED8, SHCBP1, CMTM8, ZNF417, EPS15L1, EIF2AK1, IGLV3-1, GPR65, BAHD1, TRIM45, TDP1, SLC36A1, DRC10, RAC1, RAB15, PLS1, ABCB9, HSPA2, ZNF530, ZNF577, BZW1, ZNF256,
TBC1D16, SEZ6L2, DONSON, ZDHHC23, AGPAT3, HTATSF1, RBM23, RAB1B, NUP214, ZNF563, IFNA21, DEFB125, IL6ST, ARID4A, EML4, PARP9, ATAD5, IDH2, MBOAT1, DHX9, TSPAN15, ACOT1, UBE2O, CARD8, CCNF,
ZNF776, ZNF652, UBN1, DSN1, MADD, NBEA, L3MBTL2, GEMIN7, P2RX4, OR2AP1, USP54, PGM3, DICER1, ATP5F1C, USP42, FANCG, ULK4, PARD6B, MAP1S, FOXP4, CRIP2, NIPA1, TIMCC, CDR2, ZMPSTE24,
TCF19, DDHD1, CNOT9, YLPM1, FBXO33, PPP4C, SLC25A33, DDX24, KLHDC9, SLC37A1, NRSN2, HSPA12A, PDK3, BLM, ERGIC2, MAP3K3, KIFBP, GNB4, TROAP, SEC61B, DTX3L, SH3BP5, ALG8, STT3A, REPIN1,
DENND11, PCF11, FGFR1, LRRC8B, KCNE4, SEC16A, RIBC2, ZNF234, ZNF70, SIRAL1, SESTD1, TSPAN13, PARP14, CASP8AP2, CEP295, ACYP1, RIC8B, TYRO3, KLHL15, CRISPLD2, RPN1, SUOX, POLD3, MLH3, GRK2,
OR2A14, CBX6, ZNF45, MITD1, PRPS1, CBX2, LENEP, GINS1, MTHFR, PREB, TMT1B, CABLES2, OSGEPL1, PYGO2, HACD3, NQO2, PARP2, SLC35E1, SLC41A2, ZNF586, LCORL, MSRB2, PASK, NDUFB2, LSM3,
GGA3, GTPBP4, PTBP2, CNNM3, CPSF6, CPSF1, ZFYVE26, DRC4, ADAM20, KRT18, H2BW1, INTS8, IDS, PPP1CA, RASA3, TBC1D24, AACS, SELENON, PEX13, ZNF266, HERC2P2, GNPNAT1, CNN3, CWF19L2, TSSK3,
ORAI1, GPR174, TMEM106C, FAM78A, SLC38A12, ZNRF1, RARA, PHYH, WDR20, PLXND1, HMGCS1, TTC3, SLC61A1, SLC39A11, TRRAP, PPP1R16A, BID, POLR3K, RNF130, HABP4, ZNF75A, NDUFB4, ABCC5, ZNF30, TARDBP,
RRM2, TBL1X, SNX19, H2BC5, SDF2L1, UGDH, ASB13, OR9Q1, POLA1, ZSCAN16, SLC35C1, IRX3, ARMC7, ESCO2, SKIL, SMCR5, ABCF1, PDHX, SLC25A17, TAOK2, MUM1, GPRC5B, TM2D2, MCM2, ZNF320,
AP1B1, ARRB2, DCK, CTPS2, ZNF585A, NARF, SAMM50, RFPL1, UBE2T, TMEM70, SEMA4D, CCNE1, IFNA17, ZMIZ2, IRF2, RNF216, GET1, DCUN1D2, ARPC4, WDR76, INGX, RSU1, AFAP1, GPR171, ITGB1BP2,
NSMCE4A, BAZ2A, SPANXN3, PARP12, FBXO5, SPATA2, KRTAP21-1, ANGEL1, SIX4, LRRN3, RBM19, ISOC1, KIFC1, TSPAN9, MYBL2, HAT1, CXCR4, KIAA0513, ZW10, KIF5B, PDSS1, TAS2R50, ACTL7A, ABCD1, HDHD3,
TEC, IDH1, POP5, SUMO3, PSMC4, KLHL25, CSTB, PLEKHF1, FUT8, FANCC, RHOU, TPD52, SLC17A8, CBLL1, STIL, CNNM4, FARP2, ASCL4, FEN1, NSUN6, GALNT7, PLXNA3, CENPO, HPX, UTP18,
CHEK2, BCL2A1, ZNF557, ZNF615, VN1R4, PRKACA, OR51A2, INSIG1, CENPI, FOXRED1, IFT122, TRIB2, SON, APAF1, MLF1, FLACC1, PDPK1, RNF38, ENO2, SULT1A1, DNMT1, PRR13, DNAJB7, NFATC2IP, TNRC6C,
PIWIL4, PSME2, NUP153, STARD3NL, BRCC3, NFKBIE, ZNF225, LZTS2, RNF34, LANCL2, TTLL7, TEAD2, ACTR3B, PARD3B, SMC5, XRCC2, OR4D11, OR5H14, OR2A12, OR1L6, DEPDC4, NHERF1, BRI3BP, TIRAP, ACTR6,
POP4, OPN1SW, MUC1, TMEM14A, MYB, THTPA, ABHD3, RFC2, POLR3GL, TRAV20, ETNK1, ATR, DNMT3A, GDI1, SLC67A2, MAGI3, ZBTB40, KNTC1, CNIH2, TRBV5-1, CORO1A, DENND2D, DEFB117, GPX5, COG7,
TRIM24, CUEDC1, GTF3C1, ZNF331, DLAT, CYB561, NDUFS4, USP13, PAXIP1, FAM9A, GC, ARHGAP20, DNASE1, MEGF9, SLC16A6, FANCA, OR10H1, VEZF1, ARL6IP1, ARSB, ZNF781, NLK, CCDC14, MKLN1, EEF2K,
PIM2, EPHX1, PGM2L1, ANKRD12, EP400, FRY, NEK3, TCTN2, LIMK1, ZNF14, PPP2R5D, TEX15, AP4M1, H1-6, TGFB3, FABP7, POLG2, STAU2, TDRD7, STC1, KIAA1217, ADAM22, TM9SF1, CCNL2, ANKRD42,
DBR1, RPIA, HVCN1, REEP1, VHL, ZNF649, DMXL2, FBXW8, ARFGEF3, SPTLC2, EGLN3, DPM2, RGS1, PNN, CHEK1, USP4, TMEM270, LIN52, CORIN, MAP3K8, HECTD2, TACC1, PABIR2, PSMB3, DOLK,
GUCY1B2, TATDN2, ZNF347, STX3, TK1, FES, SETD3, ZNF610, RERG, MFN1, WFDC13, ATG9A, PCDHB3, FASN, ZNF429, RIPOR1, TBK1, KLRG1, VRK1, RAD9A, APOBEC3B, NOD1, CHD4, HUS1B, PCCB,
LMTK2, LRRC3, PRLR, CXCL10, SLC25A44, PSMD2, IL17RB, ACOT4, ATXN1, CHDH, IL20, DIRAS2, UBQLN4, PPT1, PLCL1, MAP3K5, MRTFB, CERK, GNL3L, VAV3, RBM17, ABHD11, TCIRG1, ZCCHC14, PLPP5,
OR2L3, ZNF613, CACNB3, SELENOP, USF3, ABT1, CLTC, NCOA1, ZNF420, PBX1, SDHA, PPP1R9A, NRN1, ACOT2, OGT, PRDM2, MB, OR52A1, ZNF233, GCC2, TRIM14, ZNF789, STX2, ANKRD13D, LRRC23,
ACBD7, KIF15, KCNIP3, SPAG5, DDO, NEIL1, FBXO9, ST8SIA4, FANCI, RP1, EDC4, CGNL1, RRAGB, CLN6, ZNF439, RUNDC1, CCDC15, ZNF534, TMED2, CLGN, RAB5C, ZNF253, NOSTRIN, CKB, INPP5B,
EGF, CYP20A1, P2RY6, FAM133B, TTC6, FAM114A1, PCDHA2, PCGF2, NIBAN1, KCNH7, CALU, PHF12, CALB2, ELF5, CACNG4, USPL1, GABRA3
